Structure: MSppaa
Species: Caenorhabditis elegans
Database: Alliance of Genome Resources curated wild-type expression
Description: embryonic cell
Identifier: WBbt:0006531
Parent terms: is a embryonic cell

Genes expressed here (4):
- egl-18 (Putative transcription factor egl-18): (Nematoda Life Stage, in situ reporter) PMID:11532911
- elt-6 (Transcription factor elt-6): (Nematoda Life Stage, in situ reporter) PMID:11532911
- hlh-2 (Helix-loop-helix protein hlh-2): (Nematoda Life Stage, immunohistochemistry) PMID:9187144
- med-1 (GATA-type domain-containing protein): (Nematoda Life Stage, in situ reporter) PMID:11463373
